Binge-Eating Disorder
Homo sapiens, Enrichr library PhenGenI Association 2021

Set type: genes mapped to variants associated with a trait
Resource: https://www.ncbi.nlm.nih.gov/gap/phegeni

Genes (48):
ABCG1, ADH7, ANKRD18EP, APOB, ARHGAP8, ATOH7, ATP8A2, B3GNT7, C4orf17, CADM3, CAMK1D, CCDST, CCL20, CNN2P6, CRBN, CSMD1, CYCSP30, DYNLRB2, EMP2, FLNB, FNBP1P2, FXR1, GAPDHP68, KCNK5, KRT19P4,
LDAH, LOC101929563, MACROD2, MAF, MIR4432, MTND2P7, NALCN, NRG3, PRR5-ARHGAP8, RASGRF2, RNA5SP94, ROBO2, RPL23AP68, RPL9P19, RYR2, SH2D3C, SNRPGP8, SOX2-OT, SP3P, SUMF1, TRIM60P13, ZBTB8OSP2, ZFAT
